Organism: Homo sapiens
Source: MSigDB 2026.2.Hs, GO cellular component

Members (19):
ABCA12, ABCA3, ANXA7, CKAP4, CTSH, KLK5, KLK7, KRTDAP, LAMP3, NAPA, NAPSA, SFTA3, SFTPA1, SFTPA2, SFTPB, SFTPC, SMPD1, SPINK5, TMEM63B

Set: GOCC_LAMELLAR_BODY
lamellar body
Exact source: GO:0042599
